Organism: Mus musculus
Source: UniBind robust binding sites (part 1 of 3)
Method: ChIP-seq peaks with a well-placed motif match, within 1000 bases of a transcription start site; from most of the collection's experiments

Genes with a site, most supported first (7672):
Rb1cc1, ENSMUSG00000090031, ENSMUSG00000097797, Mybl1, Vcpip1, Gm39590, Arfgef1, Ncoa2, Stau2, Ube2w, Gm38342, Ly96, Lmbrd1, Phf3, Bag2, Zfp451, Ptpn18, ENSMUSG00000100280, ENSMUSG00000101223, Uggt1, Arid5a, Cnnm4, Sema4c, Mgat4a, Rev1,
Tgfbrap1, AI597479, Nck2, Tex30, Wdr75, Gls, Nab1, Nemp2, Hibch, Ormdl1, Pms1, Gm28778, Stk17b, Ankrd44, Hspd1, Hspe1, Mob4, Mars2, 1700066M21Rik, 4930558J18Rik, Bzw1, Cflar, Stradb, Trak2, Fzd7,
Bmpr2, Fam117b, Nbeal1, Abi2, Klf7, Creb1, Fzd5, Plekhm3, Idh1, Atic, Pnkd, Ctdsp1, Zfp142, Bcs1l, Ttll4, Zfand2b, Tuba4a, Dnajb2, Dnpep, Speg, Chpf, Tmem198, Cul3, Agfg1, ENSMUSG00000093782,
Trip12, Fbxo36, A630001G21Rik, Ptma, Eif4e2, Gigyf2, Lrrfip1, Asb1, Hdac4, Hdlbp, Septin2, Sept2, D2hgdh, Zcchc2, Gm7160, Phlpp1, Gm20753, Ralb, Gm27184, Tmem185b, Tmem177, Ccdc93, Actr3, Slc35f5, Mgat5,
Ccnt2, 2900009J06Rik, Dars1, Yod1, Mapkapk2, Rassf5, Ikbke, Slc41a1, Elk4, Slc60a1, F730311O21Rik, Pik3c2b, Btg2, Adipor1, Klhl12, Gm37935, Kdm5b, Ptpn7, Ptprv, Arl8a, Rnpep, Ipo9, Phlda3, Kif21b, Gm15850,
Inava, Gm37552, Camsap2, Ddx59, 9230116N13Rik, Zfp281, Platr23, Dennd1b, Gm37045, Uchl5, Ro60, Gm29170, Rgs2, Rnf2, Niban1, 1700025G04Rik, Arpc5, Rgl1, Lamc1, Gm9530, Stx6, Cep350, ENSMUSG00000102833, Axdnd1, Soat1,
Abl2, Fam20b, Ralgps2, ENSMUSG00000101905, Rabgap1l, Rc3h1, Zbtb37, Gas5, Gm26224, Pigc, Gm38304, Vamp4, Prrc2c, Scyl3, Mettl18, Firrm, Sft2d2, Tiprl, Mpc2, Dcaf6, Mpzl1, Rcsd1, ENSMUSG00000102363, Pou2f1, Gm26665,
Tada1, Pogk, Uck2, ENSMUSG00000102909, Hsd17b7, 3110045C21Rik, Dedd, Pfdn2, Nit1, Vangl2, Kcnj10, Igsf9, Tagln2, 4933439K11Rik, Opn3, Chml, Exo1, Gm26801, Cox20, ENSMUSG00000086350, Drc8, Tfb2m, Cnst, Cdc42bpa, Itpkb,
ENSMUSG00000055676, Parp1, Acbd3, Sde2, Nvl, Cnih4, Wdr26, Lbr, Fbxo28, Trp53bp2, ENSMUSG00000073482, ENSMUSG00000102234, Capn2, Mia3, Iars2, Gm37785, Kctd3, Smyd2, Rps6kc1, Flvcr1, ENSMUSG00000097845, Atf3, Nenf, Ppp2r5a, Slc30a1,
1700034H15Rik, Rcor3, A330023F24Rik, Gm16897, Mthfd1l, Zbtb2, Pcmt1, Ginm1, B430219N15Rik, Tab2, Stx11, Txlnb, Gm20655, Abracl, Reps1, Tnfaip3, Ifngr1, Bclaf1, ENSMUSG00000069713, Hbs1l, Epb41l2, Arhgap18, Echdc1, ENSMUSG00000110830, Hey2,
Zup1, Hdac2, Rev3l, Traf3ip2os1, Amd1, Cep57l1, Sesn1, Afg1l, Snx3, Pdss2, Mtres1, Cd24a, Prdm1, Hace1, Ascc3, Gopc, Gm47580, Cep85l, Gm47641, Asf1a, Mcm9, Man1a, Gm16998, Lims1, P4ha1,
Dnajb12, Ddit4, Anapc16, Ascc1, Chst3, Psap, Vsir, Slc29a3, Tbata, Aifm2, Hk1, Hk1os, Vps26a, Slc25a16, Rufy2, Hnrnph3, Pbld2, Herc4, ENSMUSG00000045391, Sirt1, 1110002J07Rik, Gm26576, Nrbf2, Tfam, Ube2d1,
Specc1l, Snrpd3, Gucd1, Ddt, Gstt2, Mif, Col6a2, Itgb2, Pttg1ip, Sumo3, Gm49325, Pwp2, Trappc10, Cstb, Plpp2, Cdc34, Bsg, Gm25794, Rnf126, Arid3a, Arhgap45, Cbarp, Cirbp, Gamt, 2310011J03Rik,
Pcsk4, Reep6, Adamtsl5, Mex3d, Mbd3, ENSMUSG00000089228, ENSMUSG00000104429, Klf16, Abhd17a, Gm29093, Csnk1g2, Btbd2, Ap3d1, Oaz1, Zbtb7a, Fzr1, Nfic, Celf5, Tle6, BC025920, Uqcc6, Hcfc2, Nfyb, Chst11, Nopchap1,
Appl2, Nuak1, Gm47962, Tcp11l2, Ric8b, Fhl4, Tmem263, Pwp1, Prdm4, 1810014B01Rik, ENSMUSG00000054027, Chpt1, Scyl2, 1500026H17Rik, Tmpo, Cdk17, Elk3, Amdhd1, Ccdc38, Fgd6, Vezt, Gm49628, Plxnc1, Socs2, 5730420D15Rik,
Ube2n, Nudt4, Atp2b1, Galnt4, Gm48768, E2f7, Osbpl8, Phlda1, Thap2, Zfc3h1, Cnot2, Gm31593, Rab3ip, ENSMUSG00000112627, Frs2, Cpsf6, Mdm2, Rap1b, Dyrk2, Cand1, Lemd3, Wif1, Rassf3, Gm35696, Usp15,
ENSMUSG00000099088, Gm4129, Ctdsp2, Mettl1, Eef1akmt3, Marchf9, Cdk4, Arhgef25, Ddit3, ENSMUSG00000092384, LOC139637967, Arhgap9, R3hdm2, ENSMUSG00000040195, ENSMUSG00000087163, Zbtb39, Baz2a, Rbms2, Gls2, Nabp2, Myl6, Esyt1, Gm29585, Erbb3, Rab5b,
Cdk2, Dnajc14, Ormdl2, Sarnp, Gdf11, Patz1, Rnf215, Sf3a1, Ccdc157, Ap1b1, Rasl10a, Kremen1, Mrps24, Urgcp, Polm, Ppia, ENSMUSG00000086839, Purb, Ccm2, Gm24000, Hus1, Actr2, Rab1a, Sertad2, Aftph,
Lgalsl, Gm12037, Ugp2, Gm12043, Ehbp1, Xpo1, Usp34, Ahsa2, 1700030C12Rik, Gm47279, Rel, Cfap36, Ccdc88a, Rtn4, Sptbn1, Gm8098, Psme4, Chac2, Ubtd2, Pwwp2a, Rnf145, Lsm11, Cnot6, Tbc1d9b, Mrnip,
Sqstm1, Mgat4b, Gm26542, Rufy1, N4bp3, D930048N14Rik, Jade2, Ube2b, Gm12204, Cdkl3, Vdac1, Aff4, Mir7671, Irf1, Fnip1, Cdc42se2, Anxa6, Gm2a, Mfap3, Fam114a2, Galnt10, Sap30l, 2010001A14Rik, Larp1, Zfp692,
Zfp672, ENSMUSG00000087347, Iba57, Snap47, Jmjd4, Zkscan17, 4933439C10Rik, Cops3, Rai1, 4930412M03Rik, Llgl1, Flii, Mief2, Mir5100, Mapk7, Epn2, Prpsap2, Akap10, Zswim7, Ttc19, Lrrc75a, Mmgt2, Tvp23b, ENSMUSG00000086677, Zkscan6,
Tmem220, Pik3r5, Pik3r6, Rangrf, Borcs6, ENSMUSG00000072809, Vamp2, Fxr2, Mpdu1, Mir1934, Eif4a1, Senp3, Tnfsf13os, Polr2a, Zbtb4, Nlgn2, Tmem256, Plscr3, Kctd11, Mir6924, Acap1, Cluh, Pafah1b1, Mnt, Tsr1,
Sgsm2, Srr, Smg6, Hic1, Ovca2, Rtn4rl1, Myo1c, Crk, Ywhae, Rflnb, Nxn, Abr, Blmh, Trp53i13, Taok1, Myo18a, Fam222b, Tlcd1, Mir7653, Bltp2, Unc119, Lyrm9, Ksr1, Wsb1, Nf1,
5730455P16Rik, Lig3, Gm11423, Rffl, Synrg, Ggnbp2, Usp32, Appbp2, Appbp2os, Ppm1d, Dhx40, Pctp, Utp18, Mbtd1, Nme2, Spag9, Tob1, Ankrd40, Cacna1g, Acsf2, Xylt2, Gm11542, Fam117a, Gm11521, Phb1,
Zfp652, Zfp652os, Ube2z, Nfe2l1, Scrn2, Osbpl7, Gm11574, Tbkbp1, Kpnb1, Npepps, Gm11592, Socs7, Arhgap23, Srcin1, Pip4k2b, Mir8102, B230217C12Rik, Cacnb1, Gm11629, Fbxl20, Stard3, 1700003D09Rik, Mien1, Gm12352, Thra,
Nr1d1, Msl1, Gm12359, Casc3, Rapgefl1, Wipf2, Smarce1, Eif1, Hap1, Klhl11, Acly, Cnp, Dnajc7, Nkiras2, Rab5c, Kcnh4, Ghdc, Stat5a, Stat3, Plekhh3, Ezh1, Etv4, Mpp3, Mpp2, G6pc3,
Hdac5, Mir8101, Atxn7l3, Ubtf, Dcakd, Hexim2, Kansl1, Tlk2, ENSMUSG00000099681, Taco1, ENSMUSG00000085255, Strada, Ern1, Cep95, Ddx5, 1810010H24Rik, Bptf, Helz, ENSMUSG00000059706, Gna13, Gm11696, Arsg, Slc16a6, Wipi1, Prkar1a,
Cog1, Nherf1, Nat9, Slc38a12, Fads6, Ush1g, Otop2, Sumo2, Mif4gd, Grb2, Tsen54, Caskin2, Llgl2, Galk1, Wbp2, Trim65, Mrpl38, Acox1, Ten1, Rnf157, Jmjd6, Mettl23, Sec14l1, Tnrc6c, Socs3,
Cbx8, Cbx4, Ccdc40, Tbc1d16, Baiap2, Gm11767, Cep131, Nploc4, Hgs, Arl16, Mcrip1, Arhgdia, ENSMUSG00000102881, Aspscr1, Cenpx, Gps1, Rfng, Fasn, Slc16a3, Csnk1d, Ogfod3, Hexd, Fn3krp, Tbcd, Qtgal,
Kif3c, Dnmt3a, Ncoa1, Itsn2, Gm3625, Sf3b6, Atad2b, Hs1bp3, Pum2, Slc66a3, Pdia6, Hpcal1, Ywhaq, Gm4419, Grhl1, Klf11, Mboat2, 2900060N12Rik, Kidins220, ENSMUSG00000113774, Id2, Cbll1, Gm29541, Hbp1, Prkar2b,
Ccdc71l, Nampt, Atxn7l1, F730043M19Rik, Tspan13, Ankmy2, Dock4, Zfp277, Pnpla8, Gm47096, G2e3, Strn3, Ap4s1, Heatr5a, Arhgap5, Gm47552, Snx6, Psma6, Nfkbia, Mbip, Mipol1, Prps1l3, Sec23a, Arf6, ENSMUSG00000052673,
L2hgdh, Dmac2l, Atl1, Map4k5, Nin, Tmx1, Frmd6, ENSMUSG00000113900, Actr10, Timm9, 2700049A03Rik, Jkamp, L3hypdh, Ppm1a, Hif1a, Ppp2r5e, Zbtb1, Hspa2, 4930426I24Rik, Plekhg3, Mir5135, Gphn, Gm48226, Pals1, Tmem229b,
Zfp36l1, Actn1, Gm47766, Gm30025, Susd6, Gm47941, Srsf5, ENSMUSG00000112880, Med6, Pcnx1, Sipa1l1, Gm48242, Dpf3, Psen1, Dnal1, Mideas, Zfp410, Gm47484, Ylpm1, Fos, Jdp2, Gm47863, Gpatch2l, Angel1, Irf2bpl,
Gstz1, Pomt2, Sptlc2, Gtf2a1, Eml5, Foxn3, 1700064M15Rik, Efcab11, Tdp1, Calm1, Ccdc88c, Ppp4r3a, D130020L05Rik, Itpk1, Btbd7, Syne3, Atg2b, Gskip, Papola, Ccnk, Setd3, Ccdc85c, Yy1, Gm34220, Slc25a29,
Mir345, Wars1, Wdr25, Ppp2r5c, Wdr20, Ankrd9, Rcor1, Klc1, Zfyve21, Xrcc3, Inf2, Zbtb42, Gpr132, Nudt14, Sp4, Gdi2, Klf6, Pitrm1, Larp4b, Lgals8, Ero1b, Lyst, Ggps1, Arid4b, Rala,
ENSMUSG00000113528, Zkscan3, BC005537, Acot13, Tdp2, E2f3, Serpinb6a, Nqo2, Ripk1, Tubb2b, Psmg4, Prpf4b, ENSMUSG00000113170, Cdyl, Rreb1, Slc35b3, ENSMUSG00000096932, Smim13, Nedd9, Tmem170b, Hivep1, Gfod1, Sirt5, Nol7, Jarid2,
5033430I15Rik, Atxn1, Fam8a1, Tpmt, Kdm1b, ENSMUSG00000097375, Gm37238, Fam120a, Spin1, Sema4d, Gm48623, Higd2a, Nop16, Cltb, Faf2, Rnf44, Tspan17, Nsd1, Mxd3, B4galt7, Macroh2a1, Hnrnpa0, Hnrnpk, Rmi1, ENSMUSG00000021557,
ENSMUSG00000114526, Naa35, Tut7, ENSMUSG00000114354, Ptch1, Zfp367, Gm47513, Prxl2c, Uqcrb, Ramacl, Tent4a, Ice1, Ndufs6, Mrpl36, Trip13, Brd9, Tppp, Gm15912, Erap1, Cast, Ell2, ENSMUSG00000114125, Lysmd3, Polr3g, Mblac2,
ENSMUSG00000050334, Ccnh, Rasa1, Rps23, Ssbp2, Mtx3, Tent2, Homer1, Ap3b1, Gm9776, Polk, Cert1, Gm48133, Hexb, Fcho2, Tnpo1, Rad17, ENSMUSG00000052293, ENSMUSG00000078941, Ccnb1, Pik3r1, Mast4, Erbin, Nln, Sgtb,
Kif2a, 3830408C21Rik, Zswim6, Smim15, Gpbp1, Gm15287, Map3k1, ENSMUSG00000085204, Il6st, Nnt, ENSMUSG00000116207, Paip1, Zbtb35, Pxk, Atxn7, Thoc7, Slc4a7, Ngly1, Oxsm, Top2b, Nr1d2, Ube2e1, Ecd, Fam149b, Ppp3cb,
1810062O18Rik, Vcl, Kat6b, Samd8, Gm32307, Ppif, Zcchc24, Anxa11, Arhgef3, Tasor, Prkcd, Sfmbt1, Stimate, Pbrm1, Gnl3, Nt5dc2, Nisch, Bap1, Phf7, Dnah1, Gm49217, Capn7, Ankrd28, Ogdhl, Mapk8,
Glud1, Shld2, Bmpr1a, Wapl, ENSMUSG00000115007, Ccser2, Tspan14, Psmc6, Styx, Gnpnat1, Ddhd1, Mir5131, Gch1, Mapk1ip1l, ENSMUSG00000114977, Fbxo34, Ktn1, Naa30, Tep1, Gm26782, Zfp219, Gm49086, Ppp1r3e, Bcl2l2, Gm20521,
Zfhx2, Ap1g2, Carmil3, Pck2, Dcaf11, ENSMUSG00000053588, Psme1, Rabggta, Zmym5, 2410022M11Rik, Zmym2, Cryl1, Zdhhc20, Micu2, ENSMUSG00000097303, Cdadc1, Dleu2, ENSMUSG00000097997, ENSMUSG00000098626, ENSMUSG00000102151, Ctsb, Zfp395, Gm48449, Esco2, Ptk2b,
Bnip3l, Ppp2r2a, Kctd9, Cdca2, Chmp7, 9930012K11Rik, Slc39a14, Nudt18, Dmtn, Itm2b, Esd, Lrrc63, Lcp1, Tpt1, Gm4285, Tsc22d1, Rgcc, Wbp4, Elf1, Tdrd3, Bora, Mzt1, Cln5, Fbxl3, Mycbp2,
4930432J09Rik, Abcc4, Rap2a, Ipo5, Dock9, Zic5, Tmtc4, Prkaa1, Rictor, Nipbl, Dnajc21, Zfr, Otulin, Ankrd33b, Gm49300, Ropn1l, Gm49208, Stk3, Polr2k, Rnf19a, Gm34529, Rrm2b, ENSMUSG00000115249, Ubr5, Gm49312,
Klf10, Eif3e, Emc2, Gm10373, Eif3h, Rad21, 9130401M01Rik, Ntaq1, Tmem65, Rnf139, Gm49356, Mtss1, Cyrib, Asap1, Ndrg1, ENSMUSG00000091412, ENSMUSG00000116289, St3gal1, Ago2, Them6, Ly6e, Zfp41, Mafa, Zc3h3, Gsdmd,
Gfus, Plec, Smpd5, Zftraf1, Kifc2, Gpt, Lrrc14, Recql4, C030006K11Rik, Arhgap39, Zfp7, Gm49527, Zfp647, Myh9, Txn2, Tst, Mpst, Gm36738, Cyth4, Mfng, Gga1, Sh3bp1, Gm49510, Triobp, H1f0,
Gm49544, Micall1, Gm10863, Pick1, Gm49486, Tmem184b, Cbx6, Npcd, Syngr1, Tab1, Rps19bp1, Tnrc6b, Mrtfa, 4930483J18Rik, Slc25a17, Rbx1, Ep300, ENSMUSG00000080527, ENSMUSG00000103520, Zc3h7b, Tef, Tob2, Gm49476, Ccdc134, Gm20324,
Serhl, Rrp7a, Cyb5r3, Gm49463, Parvg, Phf21b, 5031439G07Rik, Siral2, Atxn10, Trmu, Gm49548, Cerk, ENSMUSG00000086424, Brd1, Zbed4, Trabd, 1810021B22Rik, Selenoo, Sbf1, Ncaph2, Lmf2, Alg10, Mir7648, Gxylt1, Pus7l,
Irak4, Twf1, Arid2, Scaf11, Slc38a2, Rapgef3, Hdac7, Pfkm, Cacnb3, Arf3, Gm49437, ENSMUSG00000116506, Rhebl1, Lmbr1l, Tuba1a, Gm49450, Tuba1c, Spats2, Prpf40b, Nckap5l, Bcdin3d, Cers5, Larp4, ENSMUSG00000100084, Atf1,
Letmd1, ENSMUSG00000097827, Pou6f1, Gm49492, Dazap2, ENSMUSG00000097093, Smagp, Bin2, Slc4a8, Acvr1b, Tamalin, A330009N23Rik, Nr4a1, Atg101, Spryd3, Zfp740, Itgb7, Rarg, Slc61a1, Hoxc10, Zfp385a, Zfp263, Naa60, Gm20695, Trap1,
Crebbp, Adcy9, Glis2, Cdip1, Glyr1, Ubn1, Abat, Usp7, Hapstr1, Dexi, Litaf, Snn, Snx29, Cpped1, Ntan1, ENSMUSG00000099314, Mpv17l, Pdxdc1, Marf1, Mir484, Nde1, Spidr, Ypel1, Ube2l3, Rimbp3,
Hic2, Gm49573, Snap29, Pi4ka, Lztr1, Klhl24, Dvl3, Gm16618, Polr2h, Vps8, Tmem41a, Ccdc50, Atp13a3, Tmem44, Xxylt1, Ppp1r2, Dlg1, Pak2, Nrros, Pcyt1a, Fyttd1, Rubcn, Osbpl11, Zfp148, 1700007L15Rik,
Heg1, Hacd2, ENSMUSG00000116840, Parp14, Iqcb1, Eaf2, Rabl3, Gtf2e1, Timmdc1, Poglut1, 4932412D23Rik, Naa50, Usf3, Abhd10, Cd47, Cblb, Senp7, Tfg, Tomm70a, Arl13b, Pros1, Btg3, Gabpa, Atp5pf, Bach1,
Gm49704, Sod1, Scaf4, Paxbp1, 4931406G06Rik, Ifnar1, Tmem50b, Son, Donson, Gm10785, Itsn1, Cryzl1, Mrps6, Slc5a3, Gm49711, Rcan1, Dop1b, Prdm15, Scaf8, Gm21926, Arid1b, Snx9, Synj2, Serac1, Gtf2h5,
Dynlt1b, Ezr, Mpc1, Qki, Agpat4, Map3k4, 4732491K20Rik, Acat2, Wtap, Zfp760, Zfp945, Zfp13, Pkmyt1, Paqr4, Srrm2, ENSMUSG00000117488, Pdpk1, Atp6v0c, Ccnf, Abca3, Abca17, E4f1, Pkd1, Nme3, Jpt2,
Ift140, Cramp1, Unkl, Ube2i, Stub1, Axin1, Rgs11, Dusp1, Gm50275, Ergic1, Atp6v0e, Crebrf, Zbtb9, Gm50253, Itpr3, Uqcc2, Lemd2, Pim1, Tbc1d22b, Tmem217, Tmem217b, Gm28052, Cmtr1, Zfand3, Gm50019,
Btbd9, Gm50240, Pknox1, ENSMUSG00000093323, Sik1, Pdxk-ps, Akap8, Wiz, ENSMUSG00000084600, Cyp4f16, Adamts10, Cd2ap, Enpp4, Supt3, Aars2, Slc35b2, Hsp90ab1, Mrpl14, Tmem63b, Vegfa, Mad2l1bp, Zfp318, Srf, Mrpl2, Klc4,
Mea1, Klhdc3, Pex6, Tbcc, Trerf1, Taf8, Ccnd3, Tomm6, Tomm6os, Frs3, Gm21981, Tfeb, Foxp4, Treml2, Rab5a, Mpnd, Sh3gl1, Ubxn6, Hdgfl2, Sema6b, Dpp9, Ticam1, Uhrf1, Ptprs, Safb2,
Safb, Lonp1, Dus3l, Mllt1, Gm49887, Dennd1c, Tnfsf9, Gm11110, Vav1, Fer, A930002H24Rik, Pja2, Vapa, Twsg1, Washc1, Ddx11, Rab12, Zbtb14, Tgif1, Lpin2, Smchd1, Spdya, Wdr43, ENSMUSG00000117637, Ypel5,
Memo1, Spast, Birc6, Fam98a, Strn, Eif2ak2, Atl2, Hnrnpll, Srsf7, Ttc39d, Sos1, Eml4, ENSMUSG00000117393, Zfp36l2, Ppm1b, 1110020A21Rik, Prkce, Rhoq, Pigf, Cript, Socs5, Calm2, ENSMUSG00000117361, Msh6, Foxn2,
Ppp1r21, Bambi, Svil, Zfp438, Zeb1, ENSMUSG00000063087, ENSMUSG00000103138, Arhgap12, Epc1, Rab18, Mpp7, Wac, ENSMUSG00000117505, Ccny, Usp14, Rock1, Esco1, Rbbp8, Gm50069, Trappc8, Rnf138, Zfp397, Zfp24, Ino80c, Galnt1,
Sap130, Map3k2, Gypc, Reep5, Fam13b, Cdc23, Fam53c, Kdm3b, Egr1, Etf1, Sil1, Gm50149, Paip2, Gm50163, Sting1, ENSMUSG00000091842, Ube2d2a, Gm41693, Pura, Ankhd1, Sra1, Tmco6, Diaph1, Hdac3, Rell2,
Ndfip1, Arhgap26, Nr3c1, Yipf5, Ccdc112, Fem1c, Tmed7, Eif1a, Ap3s1, Atg12, Dmxl1, Tnfaip8, Hsd17b4, Cep120, Lmnb1, Ppargc1b, Csnk1a1, Pcyox1l, Fbxo38, Spink10, Malt1, Lman1, Ptpn2, Ldlrad4, Tcf4,
4930503L19Rik, Stard6, Mbd2, Mex3c, Smad4, Acaa2, ENSMUSG00000088689, Gm23119, Smad7, Gm20544, Smad2, Ier3ip1, ENSMUSG00000117732, Pias2, Adnp2, Slc66a2, Nfatc1, Atp9b, Zfp236, Gm10524, Ptgr3, Zfp407, Cndp2, Cyb5a, Socs6,
Kmt5b, Chka, ENSMUSG00000082848, Tcirg1, Ankrd13d, Kdm2a, 2010003K11Rik, Pcx, Lrfn4, Rce1, Rbm4b, Actn3, Zdhhc24, Dpp3, LOC132660285, Rab1b, Klc2, ENSMUSG00000117710, Pacs1, Drap1, AI837181, Ccdc85b, Cfl1, Snx32, Kat5,
Rela, Ehbp1l1, Gm16538, Fam89b, Scyl1, Cdc42ep2, Capn1, Syvn1, Ppp2r5b, Atg2a, Cdc42bpg, Sf1, ENSMUSG00000079467, Rasgrp2, Nrxn2, Gm14965, Rps6ka4, Ccdc88b, Esrra, Ppp1r14b, Vegfb, Dnajc4, Otub1, Mark2, Spindoc,
ENSMUSG00000099923, Zfta, Rtn3, Plaat3, Stx5a, Zbtb3, Bscl2, Ubxn1, Uqcc3, Eml3, Rom1, Mta2, ENSMUSG00000114220, Eef1g, Ahnak, Asrgl1, ENSMUSG00000024658, Gm50345, Fth1, Fads2, Myrf, Sdhaf2, Cpsf7, Vps37c, Patl1,
Dtx4, Zfp91, Lpxn, Gm44505, D030056L22Rik, Zfand5, Cemip2, Apba1, Pabir1, Smarca2, Rfx3, Ranbp6, Asah2, Minpp1, Gm54639, Atad1, Pten, Pank1, Kif20b, Pcgf5, Fgfbp3, Btaf1, Marchf5, Cpeb3, Cep55,
ENSMUSG00000069554, Slc35g1, Zfp518a, Mir8092, Tm9sf3, Mms19, Ubtd1, Avpi1, R3hcc1l, Hps1, Gm16244, Dnmbp, Erlin1, Mrpl43, Twnk, ENSMUSG00000100417, Btrc, ENSMUSG00000114673, Npm3, Gm15491, Oga, Hps6, Ldb1, Pprc1, Nfkb2,
4833438C02Rik, Arl3, Sfxn2, Wbp1l, Cnnm2, Nt5c2, Taf5, Pdcd11, Atp5mk, Add3, Mxi1, Pdcd4, Casp7, Ccdc186, Atrnl1, ENSMUSG00000110210, Rab11fip2, ENSMUSG00000091378, Cacul1, ENSMUSG00000092655, Nanos1, Grk5, Nmt2, Suv39h2, Sephs1,
Camk1d, Upf2, Usp6nl, ENSMUSG00000118578, Pfkfb3, Pter, Vim, ENSMUSG00000086340, Mir7655, Mllt10, Dnajc1, Commd3, Bmi1, 4930426L09Rik, Pip4k2a, Msrb2, Otud1, Apbb1ip, Abi1, Yme1l1, Mastl, Arrdc1, Pnpla7, Mrpl41, Nelfb,
Tubb4b, Ndor1, Tmem203, Dpp7, Uap1l1, Abca2, C8g, Fbxw5, Traf2, Edf1, Camsap1, Ubac1, Tmem250, Qsox2, Gpsm1, Snapc4, Gm13563, Pmpca, Entr1, Sec16a, 0610009E02Rik, Egfl7, Gm20532, Agpat2, Surf4,
Stkld1, Cacfd1, Vav2, Brd3os, Gfi1b, Tsc1, Setx, Rapgef1, Cercam, Odf2, Sptan1, Set, Pkn3, Zdhhc12, Zer1, Tbc1d13, Lrrc8a, ENSMUSG00000100747, Nup188, Dolk, Sh3glb2, Cstad, Ntmt1, Ass1, Fubp3,
Abl1, Prrc2b, Golga2, Swi5, Dnm1, Ciz1, Ptges2, Eeig1, St6galnac6, Fpgs, Cdk9, Mir2861, Mir3960, Niban2, Gm13523, Ralgps1, Pbx3, Phf19, Gm13448, ENSMUSG00000083533, Rab14, Gsn, Ggta1, ENSMUSG00000087187, Zbtb6,
Rabgap1, Zbtb26, Dennd1a, Nr6a1, Olfml2a, Golga1, Qtman, Zeb2, Orc4, Mbd5, Arl5a, A430018G15Rik, Arl6ip6, Prpf40a, Nr4a2, Marchf7, Gca, Ppig, Ubr3, Tlk1, Dcaf17, Mettl8, Itga6, Sp3os, Wipf1,
Chrna1os, Atp5mc3, Nfe2l2, E030042O20Rik, Prkra, Plekha3, Ttn, Ube2e3, Itga4, Itprid2, Zc3h15, Itgav, Selenoh, Med19, Tmx2, Gm28635, Ptprj, Ptpmt1, ENSMUSG00000091037, Celf1, Slc39a13, Ddb2, Pacsin3, Lrp4, Ckap5,
Arhgap1, Zfp408, ENSMUSG00000075036, Dgkz, Phf21a, Prdm11, Ttc17, 2810002D19Rik, Traf6, Trim44, Cd44, Cat, Caprin1, Fbxo3, 4931422A03Rik, A930018P22Rik, Hipk3, Qser1, Eif3m, Elp4, Immp1l, Slc12a6, ENSMUSG00000096764, Spred1, Inafm2,
Knstrn, Chst14, Rmdn3, Dnajc17, Zfyve19, Vps18, Ino80, Itpka, Stard9, AV039307, Ttbk2, Ccndbp1, Trp53bp1, Pdia3, Catsper2, Serf2, Hypk, Serinc4, Golm2, Gm14019, Ctdspl2, Mageb3, Eif3j1, ENSMUSG00000104603, Sord,
Bloc1s6, Bloc1s6os, Secisbp2l, Cops2, Galk2, Sppl2a, Blvra, Itpripl1, Ciao1, Tmem127, Dusp2, Bcl2l11, Tmem87b, Stk35, Ptpra, Lzts3, Dnaaf9, Atrn, ENSMUSG00000085566, Spef1, Cdc25b, Rnf24, Smox, Prnp, Prn,
Rassf2, Kif16b, Rrbp1, Ralgapa2, Kiz, Cst3, Abhd12, Gins1, Ninl, Fkbp1a, ENSMUSG00000087433, Csnk2a1, Id1, Bcl2l1, Pdrg1, Pofut1, Plagl2, Asxl1, 2500004C02Rik, Nol4l, ENSMUSG00000079001, Mapre1, Raly, ENSMUSG00000084897, Trp53inp2,
Ggt7, Mmp24os1, Uqcc1, Spag4, Cpne1, Rbm12, Gm28036, Phf20, Norad, Dlgap4, Tgif2, 5730471H19Rik, Rab5if, Ndrg3, Plcg1, Zhx3, Ttpal, Ada, Ywhab, Dbndd2, Snx21, Acot8, Zswim3, Pcif1, Zfp335,
Zfp335os, Ncoa5, Elmo2, Zmynd8, Prex1, Arfgef2, Stau1, B4galt5, Rnf114, Snai1, Cebpb, Gm14321, Ptpn1, ENSMUSG00000087648, Zfp64, Zfp217, Rtf2, LOC118568483, Rab22a, Ppp4r1l-ps, Npepl1, Gnas, Ctsz, Taf4, 4921531C22Rik,
Lsm14b, Psma7, Ss18l1, Adrm1, Helz2, Zbtb46, Zfp512b, Rgs19, Mrps28, Snx16, Lrrcc1, Ythdf3, Mtfr1, Gyg1, Tbl1xr1, Gm43672, Nceh1, Sec62, ENSMUSG00000097786, Phc3, Pik3ca, Mfn1, Actl6a, Fxr1, Gm43077,
Atp11b, Mccc1, Mccc1os, Anxa5, 1810062G17Rik, Mir7009, Ccna2, Ankrd50, Hspa4l, Larp1b, Pgrmc2, Jade1, ENSMUSG00000103843, 4930577N17Rik, Elf2, Naa15, Rab33b, Gm38160, 5031434O11Rik, Setd7, Foxo1, Commd2, Rnf13, Tsc22d2, Tiparp,
4931440P22Rik, Mir8120, Lekr1, Ccnl1, Gm37305, Shox2, Rsrc1, Kpna4, Serpini1, Pdcd10, Mnd1, ENSMUSG00000074513, Fbxw7, Lrba, Etv3, Hdgf, Naxe, Mef2d, Slc25a44, Lmna, Mex3a, Ubqln4, Lamtor2, Arhgef2, ENSMUSG00000093390,
Rit1, Syt11, Ash1l, Dap3, Rusc1, Hcn3, ENSMUSG00000086389, Gm15417, Cks1b, Shc1, Adar, Ube2q1, 4632404H12Rik, Atp8b2, Hax1, Gm19710, Ltap1, Ubap2l, Gm53012, Tpm3, Dennd4b, Gatad2b, S100a10, Them4, Cgn,
Pogz, Gabpb2, Gm16740, Cdc42se1, Mllt11, Cers2, ENSMUSG00000093424, Aph1a, Otud7b, Sf3b4, ENSMUSG00000097204, Sv2a, ENSMUSG00000094812, Pias3, Bcl9, Prkab2, Notch2, Phgdh, Tbx15, Slc22a15, Csde1, Nras, Trim33, Lrig2, ENSMUSG00000105659,
Slc16a1, Mov10, Inka2, Rap1a, Dennd2d, Dram2, Cept1, Ahcyl1, Gstm4, Ampd2, Gm12500, Cyb561d1, Atxn7l2, Eeig2, Extl2, Slc30a7, Cdc14a, Dbt, Agl, Rwdd3, Abcd3, Dnttip2, Ank2, Larp7, Zgrf1,
Tifa, Fam241a, Gar1, Pla2g12a, Aimp1, Tbck, Slc9b2, Manba, Slc39a8, Ppp3ca, H2az1, ENSMUSG00000105676, Dnajb14, Adh5, Metap1, Rap1gds1, Pdlim5, Pkn2, Gm43646, Lmo4, Sh3glb1, Odf2l, Znhit6, Bcl10, Ssx2ip,
Spata1, Gng5, Zzz3, 5730460C07Rik, 1810013D15Rik, Cth, Plag1, Chchd7, Bpnt2, Plekhf2, Trp53inp1, Dpy19l4, Virma, Gem, Pdp1, 1700123M08Rik, Pip4p2, Tmem64, Osgin2, Cpne3, Usp45, Fbxl4, Pnrc1, Rngtt, Gm11934,
Slc35a1, Zfp292, Rigi, Tzmp1, Ndufb6, Dnaja1, Mir207, B4galt1, Bag1, Chmp5, Ube2r2, Ubap1, Fam219a, Dnai1, Enho, Gm12406, Galt, Ccl27a, Dnajb5, Fancg, Stoml2, Tln1, Creb3, Reck, Glipr2,
Gne, Rnf38, Zcchc7, Fbxo10, Dcaf10, Nans, Trim14, Gm16731, Coro2a, Tex10, Abca1, Slc44a1, Rad23b, Tmem245, Ecpas, Ptbp3, ENSMUSG00000046145, Hsdl2, E130308A19Rik, Akna, Ttc39b, Psip1, Ccdc171, Plin2, Dennd4c,
Acer2, Mllt3, Gm12631, Ift74, Jak1, Mier1, Dnai4, Ttc4, Acot11, Lrrc42, Ift25, Lrp8, Lrp8os3, Tut4, Cc2d1b, Gm12743, Txndc12, Btf3l4, Osbpl9, Eps15, Rnf11, Cdkn2c, Faf1, Foxd2, Foxd2os,
Cmpk1, Gm24045, Efcab14, Mob3c, Mknk1, Faah, ENSMUSG00000028698, Mast2, Tmem69, Ccdc17, C530005A16Rik, Tesk2, Plk3, Rnf220, Eri3, Slc6a9, St3gal3, Kdm4a, Elovl1, Slc2a1, Svbp, Foxj3, Frg2f1, Scmh1, Nfyc,
Pabpc4, Bmp8a, Macf1, Akirin1, Rragc, Gm12905, Mtf1, Yrdc, 1110065P20Rik, Dnali1, Snip1, Zc3h12a, Thrap3, Map7d1, Ago3, Ago1, AU040320, Ncdn, Zmym4, Zmym1, Epb41, Ythdf2, Trnau1ap, Phactr4, Sesn2,
Gm12981, Xkr8, Ppp1r8, Stx12, Gm13033, Ahdc1, Map3k6, Zdhhc18, Arid1a, Hmgn2, Sh3bgrl3, Cep85, Stmn1, ENSMUSG00000092812, Mtfr1l, Ldlrap1, Maco1, Clic4, Rcan3, Fuca1, Asap3, Hnrnpr, Hspg2, Alpl, Ece1,
Hp1bp3, Mul1, Capzb, Mrto4, Emc1, Ubr4, ENSMUSG00000086159, Atp13a2, Necap2, Szrd1, ENSMUSG00000103366, Spen, ENSMUSG00000048406, Ddi2, Casp9, Efhd2, Gm29367, Dhrs3, Vps13d, Lzic, Nmnat1, Camta1, Thap3, Phf13, Klhl21,
Gm9768, Nol9, Tas1r1, Plekhg5, Espn, Acot7, Tprg1l, Pank4, Ski, Gnb1, Nadk, Slc35e2, Tmem240, 1500002C15Rik, Mrpl20, Ccnl2, Dvl1, Acap3, Pusl1, Noc2l, Pex1, Rbm48, Gatad1, Dbf4, Slc25a40,
Tmem243, Dmtf1, Gm29254, Rsbn1l, A630072M18Rik, Ptpn12, 5031425E22Rik, ENSMUSG00000105987, Hycc1, Klhl7, Kcnh2, Fastk, Tmub1, ENSMUSG00000105858, Agap3, ENSMUSG00000104190, Nub1, Prkag2, Kmt2c, 1700096K18Rik, Rbks, Babam2, Fosl2, Ppp1cb, Gm43312,
Pisd, Ywhah, Ctbp1, Maea, Fgfr3, Fam193a, Tnip2, Add1, Mir7036b, Htt, Rgs12, Tbc1d14, D5Ertd579e, Mrfap1, Zbtb49, Lyar, Wdr1, Rab28, Cpeb2, Gm43020, Lcorl, ENSMUSG00000105459, Anapc4, Smim20, Rbpj,
Stim2, Rell1, Tbc1d1, Klhl5, Wdr19, Ugdh, Smim14, Gm43552, ENSMUSG00000107195, Guf1, ENSMUSG00000107291, Atp10d, Slain2, ENSMUSG00000052154, Dcun1d4, Usp46, Rasl11b, Fip1l1, Pdgfra, Gm42803, Srd5a3, Tmem165, Clock, Gm7467, Cep135,
Srp72, Rest, Rufy3, Grsf1, Gm9958, Ankrd17, Rchy1, Thap6, G3bp2, Uso1, Scarb2, 2010109A12Rik, Ccni, Ccng2, Mrpl1, Hnrnpd, Gm17092, Sec31a, Lin54, ENSMUSG00000088742, Abraxas1, Gm43514, Gpat3, Klhl8, Thoc2l,
Lrrc8c, Zfp644, Gm28039, Glmn, Rpap2, Ccdc18, Tmed5, Dr1, Pcgf3, Dgkq, Idua, Fgfrl1, Gtpbp6, Zfp605, Chfr, Golga3, ENSMUSG00000086247, Pgam5, Fbrsl1, Gm42596, Ddx51, Noc4l, Ep400, Gm15559, Pus1,
Chek2, Hscb, Tpst2, Ficd, Alkbh2, Kctd10, Ube3b, Mmab, Mvk, Fam222a, Gltp, Git2, Mlec, Cabp1, Srsf9, Triap1, Gatc, Pxn, Rab35, 1110006O24Rik, Cit, Suds3, Taok3, Vsig10, ENSMUSG00000072688

Transcription factor: Maz (MYC-associated zinc finger protein (purine-binding transcription factor))
